Organism: Gallus gallus
Source: miRDB v6.0
Method: targets predicted by MirTarget, scored from 50 to 100; a score above 80 is most likely real

Predicted targets, score 80 to 90 (45):
- ADAM10 (ADAM metallopeptidase domain 10)
- ADAM23 (ADAM metallopeptidase domain 23)
- BPNT1 (3'(2'), 5'-bisphosphate nucleotidase 1)
- CIPC (CLOCK interacting pacemaker)
- COMMD10 (COMM domain containing 10)
- COQ5 (coenzyme Q5, methyltransferase)
- DPY19L3 (dpy-19 like 3 (C. elegans))
- DSG2 (desmoglein 2)
- ECM2 (extracellular matrix protein 2)
- FADS2 (fatty acid desaturase 2)
- IGFBP1 (insulin like growth factor binding protein 1)
- ISOC1 (isochorismatase domain containing 1)
- KBTBD11 (kelch repeat and BTB domain containing 11)
- KIF3B (kinesin family member 3B)
- MAGI2 (membrane associated guanylate kinase, WW and PDZ domain containing 2)
- MANSC4 (MANSC domain containing 4)
- MAP3K7 (mitogen-activated protein kinase kinase kinase 7)
- MBOAT2 (membrane bound O-acyltransferase domain containing 2)
- ONECUT2 (one cut homeobox 2)
- PDXK (pyridoxal (pyridoxine, vitamin B6) kinase)
- PRPS2 (phosphoribosyl pyrophosphate synthetase 2)
- PTDSS2 (phosphatidylserine synthase 2)
- RAB18 (RAB18, member RAS oncogene family)
- RBL2 (RB transcriptional corepressor like 2)
- RBMXL1 (RBMX like 1)
- REEP5 (receptor accessory protein 5)
- RNF138 (ring finger protein 138)
- RNF34 (ring finger protein 34)
- RSPH10B (radial spoke head 10 homolog B)
- RTCA (RNA 3'-terminal phosphate cyclase)
- SMC2 (structural maintenance of chromosomes 2)
- SOS1 (SOS Ras/Rac guanine nucleotide exchange factor 1)
- SPOPL (speckle type BTB/POZ protein like)
- TENM1 (teneurin transmembrane protein 1)
- TMC1 (transmembrane channel like 1)
- TMEM154 (transmembrane protein 154)
- TNPO1 (transportin 1)
- TSEN15 (tRNA splicing endonuclease subunit 15)
- TUBB2B (tubulin beta 2B class IIb)
- UBE2E3 (ubiquitin conjugating enzyme E2 E3)
- USP42 (ubiquitin specific peptidase 42)
- WHSC1L1 (Wolf-Hirschhorn syndrome candidate 1-like 1)
- XKR6 (XK related 6)
- XPOT (exportin for tRNA)
- ZBTB20 (zinc finger and BTB domain containing 20)

Predicted targets, score 90 to 100 (8):
STK32B, CD109, ALDH6A1, IMMP2L, UBE2V2, RIPK2, CEP120, MYL1

Transcript models since retired from RefSeq, score 80 or more (30):
XM_015275959, XM_015285817, XM_015275746, XM_015294265, XM_015275740, XM_015275744, XM_015275281, XM_015281430, XM_015294264, XM_015289428, XM_015297410, XM_015297413, XM_015275741, XM_419890, XM_015275742, XM_015294262, XM_015280082, XM_015289427, XM_015297412, XM_015294263, XM_015280293, XM_015273666, XM_015282604, XM_015282606, XM_015289142,
XM_015297409, XM_015282602, XM_015297415, XM_015275747, XM_015280079

microRNA: gga-miR-7440-5p
